Organism: Drosophila melanogaster
Source: Alliance of Genome Resources curated wild-type expression

Genes expressed here (237):
- ImpL2: (embryonic stage 6, RNA in situ); (embryonic stage 4, RNA in situ); 1 more
- Thor: (embryonic stage 6, RNA in situ); (embryonic stage 4, RNA in situ); 1 more
- fj: (embryonic stage 4, RNA in situ); (embryonic stage 6, RNA in situ); 1 more
- CG10479: (embryonic stage 5, RNA in situ); (embryonic stage 4, RNA in situ); 1 more
- comm2: (embryonic stage 4, RNA in situ); (embryonic stage 5, RNA in situ); 1 more
- chn: (embryonic stage 4, RNA in situ); (embryonic stage 6, RNA in situ); 1 more
- D2hgdh: (embryonic stage 4, RNA in situ); (embryonic stage 6, RNA in situ); 1 more
- kni: (embryonic stage 4, RNA in situ); (embryonic stage 6, RNA in situ); 1 more
- exd: (embryonic stage 5, RNA in situ); (embryonic stage 6, RNA in situ); 1 more
- Lrt: (embryonic stage 5, RNA in situ); (embryonic stage 4, RNA in situ); 1 more
- CG18549: (embryonic stage 5, RNA in situ); (embryonic stage 4, RNA in situ); 1 more
- TfIIFalpha (Transcription factor IIFalpha): (embryonic stage 4, RNA in situ); (embryonic stage 5, RNA in situ); 1 more
- Invadolysin: (embryonic stage 4, RNA in situ); (embryonic stage 6, RNA in situ); 1 more
- CG32982 (uncharacterized protein): (embryonic stage 4, RNA in situ); (embryonic stage 5, RNA in situ); 1 more
- CG11247: (embryonic stage 6, RNA in situ); (embryonic stage 5, RNA in situ); 1 more
- Esp: (embryonic stage 4, RNA in situ); (embryonic stage 5, RNA in situ); 1 more
- ich: (embryonic stage 4, RNA in situ); (embryonic stage 5, RNA in situ); 1 more
- CG3097: (embryonic stage 6, RNA in situ); (embryonic stage 5, RNA in situ); 1 more
- CG2915: (embryonic stage 6, RNA in situ); (embryonic stage 5, RNA in situ); 1 more
- Pvf3: (embryonic stage 6, RNA in situ); (embryonic stage 5, RNA in situ); 1 more
- Nepl4: (embryonic stage 5, RNA in situ); (embryonic stage 4, RNA in situ); 1 more
- CG31871 (uncharacterized protein): (embryonic stage 5, RNA in situ); (embryonic stage 4, RNA in situ); 1 more
- Shrm: (embryonic stage 5, RNA in situ); (embryonic stage 4, RNA in situ); 1 more
- CBP: (embryonic stage 5, RNA in situ); (embryonic stage 6, RNA in situ); 1 more
- CycE (Cyclin E): (embryonic stage 5, RNA in situ); (embryonic stage 4, RNA in situ); 1 more
- CG5888: (embryonic stage 5, RNA in situ); (embryonic stage 6, RNA in situ); 1 more
- pkm: (embryonic stage 4, RNA in situ); (embryonic stage 5, RNA in situ); 1 more
- CG14427: (embryonic stage 5, RNA in situ); (embryonic stage 4, RNA in situ); 1 more
- Tmhs: (embryonic stage 5, RNA in situ); (embryonic stage 6, RNA in situ); 1 more
- ND-15: (embryonic stage 6, RNA in situ); (embryonic stage 5, RNA in situ); 1 more
- CG14657: (embryonic stage 4, RNA in situ); (embryonic stage 6, RNA in situ); 1 more
- inv: (embryonic stage 6, RNA in situ); (embryonic stage 5, RNA in situ); 1 more
- chrb: (embryonic stage 5, RNA in situ); (embryonic stage 4, RNA in situ); 1 more
- apt (apontic): (embryonic stage 6, RNA in situ); (embryonic stage 4, RNA in situ); 1 more
- Traf4 (TNF-receptor-associated factor 4): (embryonic stage 5, RNA in situ); (embryonic stage 6, RNA in situ); 1 more
- brat: (embryonic stage 6, RNA in situ); (embryonic stage 4, RNA in situ); 1 more
- Ptr: (embryonic stage 5, RNA in situ); (embryonic stage 4, RNA in situ); 1 more
- Pino (Pinocchio): (embryonic stage 4, RNA in situ); (embryonic stage 6, RNA in situ); 1 more
- vnd: (embryonic stage 5, RNA in situ); (embryonic stage 4, RNA in situ); 1 more
- Ama: (embryonic stage 4, RNA in situ); (embryonic stage 6, RNA in situ); 1 more
- dnr1: (embryonic stage 5, RNA in situ); (embryonic stage 4, RNA in situ); 1 more
- slp1 (sloppy paired 1): (embryonic stage 6, RNA in situ); (embryonic stage 4, RNA in situ); 1 more
- Kr: (embryonic stage 5, RNA in situ); (embryonic stage 4, RNA in situ); 1 more
- hry: (embryonic stage 6, RNA in situ); (embryonic stage 4, RNA in situ); 1 more
- babos: (embryonic stage 5, RNA in situ); (embryonic stage 6, RNA in situ); 1 more
- Piezo: (embryonic stage 4, RNA in situ); (embryonic stage 6, RNA in situ); 1 more
- CG17724: (embryonic stage 5, RNA in situ); (embryonic stage 4, RNA in situ); 1 more
- Cyp6d5: (embryonic stage 5, RNA in situ); (embryonic stage 6, RNA in situ); 1 more
- Diap1: (embryonic stage 5, RNA in situ); (embryonic stage 4, RNA in situ); 1 more
- cnn: (embryonic stage 5, RNA in situ); (embryonic stage 6, RNA in situ); 1 more
- toc: (embryonic stage 5, RNA in situ); (embryonic stage 4, RNA in situ); 1 more
- Scr: (embryonic stage 6, RNA in situ); (embryonic stage 5, RNA in situ); 1 more
- p130CAS: (embryonic stage 6, RNA in situ); (embryonic stage 5, RNA in situ); 1 more
- slim: (embryonic stage 4, RNA in situ); (embryonic stage 5, RNA in situ); 1 more
- Socs36E: (embryonic stage 6, RNA in situ); (embryonic stage 4, RNA in situ); 1 more
- gukh: (embryonic stage 5, RNA in situ); (embryonic stage 6, RNA in situ); 1 more
- tmod: (embryonic stage 6, RNA in situ); (embryonic stage 4, RNA in situ); 1 more
- RalGPS: (embryonic stage 5, RNA in situ); (embryonic stage 4, RNA in situ); 1 more
- drongo: (embryonic stage 4, RNA in situ); (embryonic stage 5, RNA in situ); 1 more
- knrl: (embryonic stage 6, RNA in situ); (embryonic stage 5, RNA in situ); 1 more
- neur: (embryonic stage 6, RNA in situ); (embryonic stage 5, RNA in situ); 1 more
- Delta: (embryonic stage 5, RNA in situ); (embryonic stage 4, RNA in situ); 1 more
- CG3036: (embryonic stage 6, RNA in situ); (embryonic stage 4, RNA in situ); 1 more
- mtd: (embryonic stage 5, RNA in situ); (embryonic stage 6, RNA in situ); 1 more
- sog (short gastrulation): (embryonic stage 5, RNA in situ); (embryonic stage 4, RNA in situ); 1 more
- en: (embryonic stage 4, RNA in situ); (embryonic stage 6, RNA in situ); 1 more
- comm: (embryonic stage 6, RNA in situ); (embryonic stage 4, RNA in situ); 1 more
- mid: (embryonic stage 6, RNA in situ); (embryonic stage 4, RNA in situ); 1 more
- nerfin-1: (embryonic stage 6, RNA in situ); (embryonic stage 5, RNA in situ); 1 more
- gt: (embryonic stage 4, RNA in situ); (embryonic stage 5, RNA in situ); 1 more
- Desat1 (Desaturase 1): (embryonic stage 6, RNA in situ); (embryonic stage 5, RNA in situ); 1 more
- gsb: (embryonic stage 5, RNA in situ); (embryonic stage 4, RNA in situ); 1 more
- Cpr49Ac: (embryonic stage 6, RNA in situ); (embryonic stage 5, RNA in situ); 1 more
- Nrt: (embryonic stage 5, RNA in situ); (embryonic stage 4, RNA in situ); 1 more
- RhoU: (embryonic stage 6, RNA in situ); (embryonic stage 4, RNA in situ); 1 more
- eve: (embryonic stage 6, RNA in situ); (embryonic stage 4, RNA in situ); 1 more
- Nin: (embryonic stage 6, RNA in situ); (embryonic stage 4, RNA in situ); 1 more
- dan: (embryonic stage 6, RNA in situ); (embryonic stage 4, RNA in situ); 1 more
- MFS14: (embryonic stage 4, RNA in situ); (embryonic stage 6, RNA in situ); 1 more
- Dr: (embryonic stage 6, RNA in situ); (embryonic stage 5, RNA in situ); 1 more
- ASPP: (embryonic stage 5, RNA in situ); (embryonic stage 4, RNA in situ); 1 more
- CG10283: (embryonic stage 6, RNA in situ); (embryonic stage 4, RNA in situ); 1 more
- path: (embryonic stage 6, RNA in situ); (embryonic stage 5, RNA in situ); 1 more
- Cyp18a1: (embryonic stage 4, RNA in situ); (embryonic stage 6, RNA in situ); 1 more
- row: (embryonic stage 4, RNA in situ); (embryonic stage 5, RNA in situ); 1 more
- ktub: (embryonic stage 6, RNA in situ); (embryonic stage 4, RNA in situ); 1 more
- DnaJ-1: (embryonic stage 5, RNA in situ); (embryonic stage 6, RNA in situ); 1 more
- Coop: (embryonic stage 6, RNA in situ); (embryonic stage 5, RNA in situ); 1 more
- NimC4: (embryonic stage 5, RNA in situ); (embryonic stage 4, RNA in situ); 1 more
- nod: (embryonic stage 6, RNA in situ); (embryonic stage 5, RNA in situ); 1 more
- Su(H): (embryonic stage 6, RNA in situ); (embryonic stage 4, RNA in situ); 1 more
- Svil (Supervillin): (embryonic stage 4, RNA in situ); (embryonic stage 5, RNA in situ); 1 more
- CG10939: (embryonic stage 4, RNA in situ); (embryonic stage 6, RNA in situ); 1 more
- CG8668: (embryonic stage 6, RNA in situ); (embryonic stage 4, RNA in situ); 1 more
- Elba2: (embryonic stage 5, RNA in situ); (embryonic stage 4, RNA in situ); 1 more
- sprt: (embryonic stage 6, RNA in situ); (embryonic stage 5, RNA in situ); 1 more
- vls (valois): (embryonic stage 5, RNA in situ); (embryonic stage 4, RNA in situ); 1 more
- S (Star): (embryonic stage 4, RNA in situ); (embryonic stage 6, RNA in situ); 1 more
- Btk (Bruton tyrosine kinase): (embryonic stage 5, RNA in situ); (embryonic stage 6, RNA in situ); 1 more
- Atg18a (Autophagy-related 18a): (embryonic stage 6, RNA in situ); (embryonic stage 5, RNA in situ); 1 more
- D: (embryonic stage 4, RNA in situ); (embryonic stage 5, RNA in situ); 1 more
- esg: (embryonic stage 5, RNA in situ); (embryonic stage 6, RNA in situ); 1 more
- siz: (embryonic stage 5, RNA in situ); (embryonic stage 4, RNA in situ); 1 more
- nub: (embryonic stage 4, RNA in situ); (embryonic stage 6, RNA in situ); 1 more
- ci (cubitus interruptus): (embryonic stage 4, RNA in situ); (embryonic stage 5, RNA in situ); 1 more
- eIF3j: (embryonic stage 4, RNA in situ); (embryonic stage 6, RNA in situ); 1 more
- Set: (embryonic stage 7, RNA in situ) PMID:20800572
- grnd: (embryonic stage 5, RNA in situ); (embryonic stage 4, RNA in situ); 1 more
- RanGAP: (embryonic stage 5, RNA in situ); (embryonic stage 6, RNA in situ); 1 more
- Mkp3: (embryonic stage 5, RNA in situ); (embryonic stage 6, RNA in situ); 1 more
- cas: (embryonic stage 6, RNA in situ); (embryonic stage 4, RNA in situ); 1 more
- Septin5: (embryonic stage 5, RNA in situ); (embryonic stage 4, RNA in situ); 1 more
- Ocho: (embryonic stage 5, RNA in situ); (embryonic stage 4, RNA in situ); 1 more
- brk: (embryonic stage 4, RNA in situ); (embryonic stage 6, RNA in situ); 1 more
- tara: (embryonic stage 5, RNA in situ); (embryonic stage 4, RNA in situ); 1 more
- CG6885: (embryonic stage 6, RNA in situ); (embryonic stage 5, RNA in situ); 1 more
- bmm: (embryonic stage 4, RNA in situ); (embryonic stage 5, RNA in situ); 1 more
- MESR3: (embryonic stage 6, RNA in situ); (embryonic stage 5, RNA in situ); 1 more
- mira (miranda): (embryonic stage 4, RNA in situ); (embryonic stage 6, RNA in situ); 1 more
- opa: (embryonic stage 4, RNA in situ); (embryonic stage 5, RNA in situ); 1 more
- Sry-beta: (embryonic stage 6, RNA in situ); (embryonic stage 4, RNA in situ); 1 more
- Lrch: (embryonic stage 5, RNA in situ); (embryonic stage 4, RNA in situ); 1 more
- RhoGEF3: (embryonic stage 6, RNA in situ); (embryonic stage 5, RNA in situ); 1 more
- pdm2: (embryonic stage 4, RNA in situ); (embryonic stage 5, RNA in situ); 1 more
- CycT: (embryonic stage 6, RNA in situ); (embryonic stage 4, RNA in situ); 1 more
- Antp: (embryonic stage 6, RNA in situ); (embryonic stage 4, RNA in situ); 1 more
- boi (brother of ihog): (embryonic stage 4, RNA in situ); (embryonic stage 6, RNA in situ); 1 more
- tld: (embryonic stage 4, RNA in situ); (embryonic stage 6, RNA in situ); 1 more
- CG6983: (embryonic stage 4, RNA in situ); (embryonic stage 6, RNA in situ); 1 more
- E5: (embryonic stage 5, RNA in situ); (embryonic stage 4, RNA in situ); 1 more
- pxb: (embryonic stage 5, RNA in situ); (embryonic stage 4, RNA in situ); 1 more
- CG6398: (embryonic stage 5, RNA in situ); (embryonic stage 4, RNA in situ); 1 more
- smash: (embryonic stage 4, RNA in situ); (embryonic stage 6, RNA in situ); 1 more
- slp2: (embryonic stage 6, RNA in situ); (embryonic stage 5, RNA in situ); 1 more
- edl: (embryonic stage 6, RNA in situ); (embryonic stage 4, RNA in situ); 1 more
- aay: (embryonic stage 5, RNA in situ); (embryonic stage 4, RNA in situ); 1 more
- Sema5c (Semaphorin 5c): (embryonic stage 5, RNA in situ); (embryonic stage 4, RNA in situ); 1 more
- CycB3: (embryonic stage 6, RNA in situ); (embryonic stage 4, RNA in situ); 1 more
- salm: (embryonic stage 4, RNA in situ); (embryonic stage 6, RNA in situ); 1 more
- exex: (embryonic stage 5, RNA in situ); (embryonic stage 4, RNA in situ); 1 more
- dbo: (embryonic stage 6, RNA in situ); (embryonic stage 4, RNA in situ); 1 more
- tkv: (embryonic stage 6, RNA in situ); (embryonic stage 4, RNA in situ); 1 more
- ind: (embryonic stage 5, RNA in situ); (embryonic stage 6, RNA in situ); 1 more
- Pfrx: (embryonic stage 6, RNA in situ); (embryonic stage 5, RNA in situ); 1 more
- CG4702 (uncharacterized protein): (embryonic stage 5, RNA in situ); (embryonic stage 6, RNA in situ); 1 more
- hb: (embryonic stage 6, RNA in situ); (embryonic stage 4, RNA in situ); 1 more
- Alh: (embryonic stage 6, RNA in situ); (embryonic stage 4, RNA in situ); 1 more
- geko: (embryonic stage 5, RNA in situ); (embryonic stage 6, RNA in situ); 1 more
- drl: (embryonic stage 5, RNA in situ); (embryonic stage 4, RNA in situ); 1 more
- Abd-B: (embryonic stage 6, RNA in situ); (embryonic stage 5, RNA in situ); 1 more
- mas (masquerade): (embryonic stage 6, RNA in situ); (embryonic stage 5, RNA in situ); 1 more
- Trm7-32: (embryonic stage 6, RNA in situ); (embryonic stage 5, RNA in situ); 1 more
- Egfr: (embryonic stage 5, RNA in situ); (embryonic stage 4, RNA in situ); 1 more
- phtm: (embryonic stage 5, RNA in situ); (embryonic stage 4, RNA in situ); 1 more
- noc: (embryonic stage 4, RNA in situ); (embryonic stage 6, RNA in situ); 1 more
- 5-HT2A: (embryonic stage 6, RNA in situ); (embryonic stage 4, RNA in situ); 1 more
- E(spl)m7-HLH: (embryonic stage 4, RNA in situ); (embryonic stage 6, RNA in situ); 1 more
- Sulf1 (Sulfated): (embryonic stage 5, RNA in situ); (embryonic stage 6, RNA in situ); 1 more
- Naa40: (embryonic stage 5, RNA in situ); (embryonic stage 6, RNA in situ); 1 more
- RnrS: (embryonic stage 6, RNA in situ); (embryonic stage 4, RNA in situ); 1 more
- btn: (embryonic stage 4, RNA in situ); (embryonic stage 6, RNA in situ); 1 more
- cnc: (embryonic stage 5, RNA in situ); (embryonic stage 6, RNA in situ); 1 more
- CG8654 (uncharacterized protein): (embryonic stage 6, RNA in situ); (embryonic stage 4, RNA in situ); 1 more
- cad: (embryonic stage 5, RNA in situ); (embryonic stage 4, RNA in situ); 1 more
- CG5346: (embryonic stage 5, RNA in situ); (embryonic stage 4, RNA in situ); 1 more
- dpn: (embryonic stage 5, RNA in situ); (embryonic stage 6, RNA in situ); 1 more
- trx: (embryonic stage 5, RNA in situ); (embryonic stage 4, RNA in situ); 1 more
- Sirup: (embryonic stage 5, RNA in situ); (embryonic stage 4, RNA in situ); 1 more
- Meltrin: (embryonic stage 6, RNA in situ); (embryonic stage 4, RNA in situ); 2 more
- lok: (embryonic stage 4, RNA in situ); (embryonic stage 5, RNA in situ); 1 more
- Cyt-b5: (embryonic stage 4, RNA in situ); (embryonic stage 5, RNA in situ); 1 more
- Ubx: (embryonic stage 4, RNA in situ); (embryonic stage 5, RNA in situ); 1 more
- ken: (embryonic stage 6, RNA in situ); (embryonic stage 4, RNA in situ); 1 more
- ftz: (embryonic stage 6, RNA in situ); (embryonic stage 5, RNA in situ); 1 more
- bwa: (embryonic stage 6, RNA in situ); (embryonic stage 4, RNA in situ); 1 more
- link (link): (embryonic stage 5, RNA in situ); (embryonic stage 4, RNA in situ); 1 more
- drm: (embryonic stage 4, RNA in situ); (embryonic stage 5, RNA in situ); 1 more
- odd: (embryonic stage 6, RNA in situ); (embryonic stage 4, RNA in situ); 1 more
- pyd3 (pyd3): (embryonic stage 4, RNA in situ); (embryonic stage 5, RNA in situ); 1 more
- MsrA: (embryonic stage 6, RNA in situ); (embryonic stage 4, RNA in situ); 1 more
- seq: (embryonic stage 4, RNA in situ); (embryonic stage 6, RNA in situ); 1 more
- Dfd: (embryonic stage 4, RNA in situ); (embryonic stage 6, RNA in situ); 1 more
- bou: (embryonic stage 6, RNA in situ); (embryonic stage 5, RNA in situ); 1 more
- CG8066: (embryonic stage 4, RNA in situ); (embryonic stage 6, RNA in situ); 1 more
- Ttd14: (embryonic stage 4, RNA in situ); (embryonic stage 5, RNA in situ); 1 more
- Mipp1: (embryonic stage 5, RNA in situ); (embryonic stage 4, RNA in situ); 1 more
- Trim9: (embryonic stage 5, RNA in situ); (embryonic stage 4, RNA in situ); 1 more
- CG10979: (embryonic stage 6, RNA in situ); (embryonic stage 4, RNA in situ); 1 more
- fd96Cb: (embryonic stage 4, RNA in situ); (embryonic stage 6, RNA in situ); 1 more
- CG1620: (embryonic stage 5, RNA in situ); (embryonic stage 4, RNA in situ); 1 more
- CG13784: (embryonic stage 4, RNA in situ); (embryonic stage 6, RNA in situ); 1 more
- ac: (embryonic stage 5, RNA in situ); (embryonic stage 6, RNA in situ); 1 more
- l(1)sc: (embryonic stage 5, RNA in situ); (embryonic stage 6, RNA in situ); 1 more
- numb: (embryonic stage 5, RNA in situ); (embryonic stage 4, RNA in situ); 1 more
- sala: (embryonic stage 5, RNA in situ); (embryonic stage 4, RNA in situ); 1 more
- CG32026: (embryonic stage 5, RNA in situ); (embryonic stage 4, RNA in situ); 1 more
- RapGAP1: (embryonic stage 6, RNA in situ); (embryonic stage 5, RNA in situ); 1 more
- for: (embryonic stage 5, RNA in situ); (embryonic stage 6, RNA in situ); 1 more
- CalpA: (embryonic stage 5, RNA in situ); (embryonic stage 6, RNA in situ); 1 more
- Blimp-1: (embryonic stage 4, RNA in situ); (embryonic stage 5, RNA in situ); 1 more
- trn: (embryonic stage 4, RNA in situ); (embryonic stage 6, RNA in situ); 1 more
- jbug: (embryonic stage 6, RNA in situ); (embryonic stage 4, RNA in situ); 1 more
- how: (embryonic stage 6, RNA in situ); (embryonic stage 4, RNA in situ); 1 more
- CG8312: (embryonic stage 4, RNA in situ); (embryonic stage 5, RNA in situ); 1 more
- CG11696: (embryonic stage 4, RNA in situ); (embryonic stage 5, RNA in situ); 1 more
- corto (corto): (embryonic stage 5, RNA in situ); (embryonic stage 4, RNA in situ); 1 more
- halo (halo): (embryonic stage 4, RNA in situ); (embryonic stage 5, RNA in situ); 1 more
- tsh: (embryonic stage 4, RNA in situ); (embryonic stage 6, RNA in situ); 1 more
- Ppa: (embryonic stage 5, RNA in situ); (embryonic stage 6, RNA in situ); 1 more
- mfas: (embryonic stage 5, RNA in situ); (embryonic stage 6, RNA in situ); 1 more
- Glut4EF: (embryonic stage 5, RNA in situ); (embryonic stage 6, RNA in situ); 1 more
- brwl: (embryonic stage 4, RNA in situ); (embryonic stage 5, RNA in situ); 1 more
- Cdk7: (embryonic stage 4, RNA in situ); (embryonic stage 5, RNA in situ); 1 more
- Gpo1: (embryonic stage 5, RNA in situ); (embryonic stage 4, RNA in situ); 1 more
- EloA: (embryonic stage 4, RNA in situ); (embryonic stage 6, RNA in situ); 1 more
- Ccdc85: (embryonic stage 4, RNA in situ); (embryonic stage 5, RNA in situ); 1 more
- hth: (embryonic stage 6, RNA in situ); (embryonic stage 4, RNA in situ); 1 more
- BNIP3: (embryonic stage 6, RNA in situ); (embryonic stage 5, RNA in situ); 1 more
- sob: (embryonic stage 4, RNA in situ); (embryonic stage 5, RNA in situ); 1 more
- fz2: (embryonic stage 6, RNA in situ); (embryonic stage 5, RNA in situ); 1 more
- Lac: (embryonic stage 4, RNA in situ); (embryonic stage 5, RNA in situ); 1 more
- prd: (embryonic stage 6, RNA in situ); (embryonic stage 4, RNA in situ); 1 more
- phyl: (embryonic stage 6, RNA in situ); (embryonic stage 5, RNA in situ); 1 more
- CenB1A: (embryonic stage 6, RNA in situ); (embryonic stage 5, RNA in situ); 1 more
- SoxN: (embryonic stage 4, RNA in situ); (embryonic stage 6, RNA in situ); 1 more
- ara: (embryonic stage 6, RNA in situ); (embryonic stage 4, RNA in situ); 1 more
- run: (embryonic stage 6, RNA in situ); (embryonic stage 5, RNA in situ); 1 more
- pros: (embryonic stage 6, RNA in situ); (embryonic stage 4, RNA in situ); 1 more
- danr: (embryonic stage 6, RNA in situ); (embryonic stage 4, RNA in situ); 1 more
- CG8788: (embryonic stage 6, RNA in situ); (embryonic stage 5, RNA in situ); 1 more
- rho: (embryonic stage 6, RNA in situ); (embryonic stage 4, RNA in situ); 1 more
- wg: (embryonic stage 4, RNA in situ); (embryonic stage 6, RNA in situ); 1 more
- CG3625: (embryonic stage 5, RNA in situ); (embryonic stage 6, RNA in situ); 1 more
- rst: (embryonic stage 4, RNA in situ); (embryonic stage 6, RNA in situ); 1 more
- Ptp4E: (embryonic stage 6, RNA in situ); (embryonic stage 5, RNA in situ); 1 more
- Sodh1: (embryonic stage 5, RNA in situ); (embryonic stage 6, RNA in situ); 1 more
- lov (jim lovell): (embryonic stage 4, RNA in situ); (embryonic stage 6, RNA in situ); 1 more

Structure: ventral ectoderm anlage
Anlage that develops into the ventral ectoderm. It is found in the lateroventral trunk region of the embryo at the cellular blastoderm stage, prior to gastrulation (Stathopoulos and Newcomb, 2020).
Identifier: FBbt:00004204
Synonyms: presumptive neuroectoderm; ventral/neuroectoderm anlage
Parent terms: is a developing embryonic structure; is a anlage; part of ectoderm anlage
